Organism: Homo sapiens
Source: miEAA, NPInter mature

microRNAs (82):
- hsa-miR-103a-2-5p
- hsa-miR-1207-3p
- hsa-miR-1224-3p
- hsa-miR-1227-3p
- hsa-miR-1248
- hsa-miR-129-5p
- hsa-miR-130a-3p
- hsa-miR-140-3p
- hsa-miR-144-3p
- hsa-miR-145-3p
- hsa-miR-151a-3p
- hsa-miR-15b-5p
- hsa-miR-16-1-3p
- hsa-miR-181b-3p
- hsa-miR-185-3p
- hsa-miR-186-3p
- hsa-miR-18a-3p
- hsa-miR-18b-5p
- hsa-miR-195-3p
- hsa-miR-196b-3p
- hsa-miR-199a-5p
- hsa-miR-199b-5p
- hsa-miR-19b-1-5p
- hsa-miR-205-5p
- hsa-miR-208a-3p
- hsa-miR-208b-3p
- hsa-miR-214-5p
- hsa-miR-216a-3p
- hsa-miR-219a-5p
- hsa-miR-23a-3p
- hsa-miR-23b-3p
- hsa-miR-23c
- hsa-miR-26a-1-3p
- hsa-miR-26a-2-3p
- hsa-miR-27b-3p
- hsa-miR-28-3p
- hsa-miR-29a-3p
- hsa-miR-29b-2-5p
- hsa-miR-29c-3p
- hsa-miR-3065-3p
- hsa-miR-3120-3p
- hsa-miR-3129-5p
- hsa-miR-3139
- hsa-miR-3167
- hsa-miR-3184-3p
- hsa-miR-329-3p
- hsa-miR-34c-5p
- hsa-miR-3681-3p
- hsa-miR-370-3p
- hsa-miR-379-3p
- hsa-miR-382-5p
- hsa-miR-409-5p
- hsa-miR-423-5p
- hsa-miR-424-5p
- hsa-miR-4257
- hsa-miR-4262
- hsa-miR-4299
- hsa-miR-4326
- hsa-miR-455-3p
- hsa-miR-4735-5p
- hsa-miR-4782-5p
- hsa-miR-485-3p
- hsa-miR-491-3p
- hsa-miR-494-3p
- hsa-miR-497-3p
- hsa-miR-499a-3p
- hsa-miR-501-3p
- hsa-miR-502-3p
- hsa-miR-503-3p
- hsa-miR-506-3p
- hsa-miR-508-3p
- hsa-miR-518a-3p
- hsa-miR-542-3p
- hsa-miR-548p
- hsa-miR-582-3p
- hsa-miR-601
- hsa-miR-610
- hsa-miR-664a-3p
- hsa-miR-708-3p
- hsa-miR-876-5p
- hsa-miR-877-3p
- hsa-miR-922

microRNA set: UBE2V1
